H3K4me1 MEL cell line mm9 (part 2 of 2)
Mus musculus, Enrichr library ENCODE Histone Modifications 2015

Set type: genes marked by a histone modification in a cell type, from ChIP-seq
Resource: http://genome.ucsc.edu/ENCODE/downloads.html

Genes, continued:
Sla2 Arhgap27 Tnfrsf10b Dusp1 Eif4g2 Zfp830 Rnps1 Cwc15 Ndufb11b Ctla2a Slc4a8 Hsp90b1 Fcgr2b Actc1 Psmd3 Mtdh C2cd4c Rap2a Arhgap4 Pla2g4f Esd Clcn7 Cd180 Hsd3b7 Uhrf2
Casp1 Otud7b Hectd4 Atf6b Asphd1 4833412C05Rik Furin Ak3 Il21r Ezh1 Arid3b Nrtn H1f3 Slc4a1 Fam199x Mir16-2 Cenps Serpinb5 Bcl2l13 Mcam Unc119 Gpr35 Casp12 Crip1 Ei24
Pla2g12b Ccdc180 Skic2 Tmem79 Tmem88 Cnih4 Yipf4 Cdc6 Gm6787 Pon3 S100a13 Ifit1 Zdhhc14 Shfl Exoc6 Neil1 Slamf9 Map3k14 Pttg1ip Pafah1b2 Spi1 Gpr183 Rbm5 4930429F24Rik Bnip2
Il15ra Nploc4 Exoc5 Pkm C9orf72 Brip1 Mex3a Poln Zbtb42 Wnk4 Sult1c2 Abhd5 Dhrs11 Mrpl44 Vmn2r94 Cct2 Gm15441 Gng4 Spmip11 Rpap2 Dock9 Nat8f4 Pitpnc1 Wdr47 Cst3
Baz1a Hbq1a S1pr1 Agtpbp1 Mirlet7d Dnajc1 Mpv17l2 Foxo6 Fcer1a Baat Cyp4f18 Engase Pcnx4 H4c16 Cfi Drc4 Ppp2ca Cfap52 Hectd3 Homer2 Cpd Ccnl2 Prss41 Hspb9 A330032B11Rik Plekhs1
Ube2g1 Msantd4 Abhd12 Kansl3 Fam53a Nipa2 Itpr3 Pias3 Ifit1bl2 Mmgt2 Herc3 Pip4k2c Cd226 Tle5 Hsd3b1 Bscl2 Hcfc2 Srp9 Stat3 Bmp8a Adipor2 Mir130b Enkur Rgs18 Pspc1
Grina Lmf1 Nrros B230206H07Rik Pik3ip1 Map1a 2810403D21Rik Pf4 Uba3 Commd2 Il1bos Cfap36 Gpr119 Usp11 Mfge8 Abca3 Traf7 Mark3 Sema3g Hmmr Slc7a11 Tfeb Htr2a Tmem151b Faim
Bahcc1 Gm5089 AA415398 Rasl10a Tma7 Asb1 Cfap126 H2-Q4 Pacrg Cd300lf Prpsap2 Gna15 Fkbp5 Clps Pkd2l1 1700031A10Rik Atp6v0b E130018N17Rik Agrp Ptprcap Hagh Atp6v0a1 Rtca Shld1 Fcer1g
Aff1 Unkl Pde9a Rp2 Fcrl1 Wincr1 Zfp740 Dpm3 Zfp213 A330041J22Rik Tsga10 Cyth3 Supt16 Cuedc1 H2-K2 Gm17801 Fbxl13 Snap23 Scube2 Gm14137 Lztfl1 Usp30 Cep83os Rnf43 Cep290
Slc48a1 Zbtb32 Alkbh2 Il17d Siglech Atp8b5 Gpd2 Hbb-bh2 Ccdc146 Tnpo3 H2-Eb1 Vps37c Lrrc24 Cfd Mrpl57 Ltb Sms Mrgpre Hmg20b Taf1d Eif2s3y Tmem25 Zfp763 Ing5 Pld2
Trcg1 Nfe2l1 2300009A05Rik Tmem176a Csrnp1 Pou4f1 5730460C07Rik Pea15a Slc25a39 2810029C07Rik Tsnax Ap1s1 Ugt1a6a Dnajc7 Dll4 Ift172 Tigit Gphn Rnf181 Slc22a15 Yju2 Nubpl Cenpq Fkbp11 Abraxas2
Mir32 Txnrd3 Psmg4 Plxnc1 Sync Ubap2l Apoa2 Zfp296 AB124611 Eid2b Braf Phf23 Mt2 Ociad1 Acap1 Camk2g Zfp948 Cfap206 Ccdc134 Timp4 Wsb1 Pira11 Oaz2 Med6 Plek2
Dynlt3 Shoc2 Fam193a Fbxo21 Mpp4 Carmil3 Atad1 Klhl24 Tpm3 Azin1 Moap1 Kat6b Cd248 Hba-a2 Gch1 Nkx1-2 Zfp646 Elovl1 Slc22a13b Rnft2 Mettl3 Sltm Nudt17 Gm11110 Hecw1
Pram1 Pdrg1 Tada1 Mir148a Pear1 Gm13031 Zfp472 Tbrg3 Acot4 Zfp119a Hoxc9 Chchd1 Tmem278 Mir98 Cnot3 1700008O03Rik Zfyve1 Arpp19 Gjc2 BC021767 Atp6v1f Avpi1 Col1a1 Foxk2 Trip10
Myo1a D430041D05Rik Zbtb16 Pepf Galt Sqor B3gnt3 Naga Mir181a-2 Dtnb Sars1 Btn2a2 Tppp Il1rl2 Zfp512b Ly75 H1f1 Rec114 Tigd3 Nr1d2 Nxt2 Asb13 Pi4kb Ankrd12 Mir125a
Ccr1 Mir695 Pld6 Btbd2 Eif3a Zfp248 Parp11 Enthd1 Aifm2 Prg3 Dhx58 Gstz1 Nrg4 Vav1 Ckap2 2610203C22Rik Anxa7 Tnip1 Mir3108 Xk 9330179D12Rik Fam91a1 Rhag Nrbf2 Mob3a Clybl
Pfdn5 Rnf2 Snta1 Ccdc88a St7l Osm Rhov Mc2r Mybpc3 Clec4d 1810062O18Rik Myo9a Serac1 Ggt7 Ctrl Prkab2 Slc30a5 Lrrfip2 Hnrnph2 Apol8 Slc27a1 N4bp2 Nrde2 Als2 Myo5a
Cbx3 Sfrp5 Ttc28 Cd86 AI450353 Heca Hdc Zfp664 4930426L09Rik Tcam1 Aldoa Mok Usp3 Pex16 Tfpi Atp6v1g2 4933433G15Rik Rp9 Pdcd1lg2 Amz2 Redrum Cmtm2a Scfd2 Cep170b BC003965 Pgam2
4933405L10Rik Slc18a2 Hrct1 Nqo1 Fam133b Tmed6 Sema4c Pdzd4 Tbxas1 Cnot6 Zfand6 Tmem221 Cntrob Arcn1 2410124H12Rik Ccdc25 Acat3 Tmem158 Atp2b4 E4f1 Slc37a1 Akap8 Dusp16 Cd3d Mrpl36
Rbm28 BC024386 Mdk Araf Grk2 Tbcc Chchd2l2 5830416I19Rik Plekhm3 Nfe2l3 Il3 Ypel2 F930017D23Rik Tmem176b Hmgb3 Ubr2 Ttc3 Zfp438 Senp7 Mir2861 1700063O14Rik Rs1 Trappc6b Nkapl Tmem184c
E330033B04Rik Rin1 Uckl1os H3f3a Rhd Apeh Ampd2 Tmprss12 Mrpl10 Tns2 Mllt11 Katna1 Acyp2 Tmem8b Selenop Zfp609 Impa1 Actl9 Mllt1 Uchl3 Skida1 Slirp Rnf185 Mzf1 Arpc3
2510002D24Rik Slc4a7 1700045H11Rik Atxn7l2 Slc25a42 Mlh1 Capzb Kdm6b Eng Tmem248 1700018L02Rik Ssr1 Klrb1f Slc34a3 1110059G10Rik Xrn1 Snca Simc1 Vash2 Tab1 Zfp14 Airn Trpm5 Psmb11 Rmc1
Nol12 Ctss Lpar2 Med18 Zscan10 Dnmt3b Plpp5 Snx31 Rell2 Fam124b Plekho2 Ppp3cb Srebf1 Add1 Treml4 Mrps33 Lemd2 Ssc5d Eif3h Hrh4 Dyrk1a 4930593A02Rik Tmed5 Supt6 Shc4 Kifc1
4930509K18Rik 4933411E08Rik Hycc2 Bud13 Cyc1 Cyp2ab1 BC005764 Dync1h1 Tnnt2 Ssu72 Prss57 Gja5 Tbc1d5 Ccin Zfand5 Rdx Tle2 Frmpd1os Hnrnph1 Orc2 Mrpl52 Decr2 Slc17a9 Lage3 Parp10
Myrf Mief2 Ankrd49 Gapvd1 Ccl27a Ttc16 Urb1 Dennd4a Fam120b Gid8 Odf4 Spib Zfp7 B4galnt4 Ebag9 Eral1 Nedd4 Dleu2 Nr0b2 Ccdc38 Cox7a2l Gm10804 Rhbdf2 Mapk1ip1l 1700052K11Rik
Cd200r4 Zzef1 Eif5a Stat5a Tubd1 Cfap119 Sec62 Plagl2 Mir449c Fam25a Sptbn4 Oat C4bp-ps1 Syngr4 Mill2 Pck2 Nfya Sell Kpnb1 Nelfa Chd3 Gm10789 Lncbate10 Mms19 Mrpl23
Clint1 E230029C05Rik Elovl6 Nek11 Smyd5 Ap5s1 Tmem86b Tmem87a Hid1 Cfl2 Srsf7 Cenatac Hba-x Maco1 Zfp229 Mir19b-1 H3f5 Ubtd2 Morn2 Fundc1 Ankrd55 Armcx2 Crip2 Ppp1r14a Ccdc157
Metap2 Gnat2 Esam Epor H2bc9 Tek Zfp317 Efhb Ergic1 Lima1 Paqr8 Ist1 Cdc42bpa Lrig2 Ate1 2310009B15Rik Clhc1 Pcolce Selenow Cyth4 Samd4b Cyp4f16 Ccdc18 Zpbp2 Skic8
Ak7 Scaf1 Umps Amz1 Itpripl2 Styx Rasgef1c Mir1904 Rnf19a Tmem150b Gm17762 Cd3g Rapgef3 Grk5 Fam98a Cd53 Xpo1 Stradb Surf4 Map2k1 Phf6 1700072O05Rik Pcm1 Kctd20 Agmo
Ttc19 Zfp52 Bpnt2 Mrps28 Evi5 Trim37 Hltf Smco1 Afg1l Usp10 Nxf3 Pik3r4 Pola2 Lgi1 Tnrc6a Trim11 Matcap2 Ckmt1 Myo1d Lrrc34 Lancl2 4930404I05Rik Tmt1b 2310069B03Rik Phkb
P2ry1 Cdc37 Or8u9 Or51m1 Nxn Srpk1 Nr2f1os Ube2k Rcor2 Gdpd1 Mvb12b Dynlt4 Fahd1 Bola3 Stxbp4 Ubxn6 Hemgn Btk Luc7l3 Abcb7 Btf3l4 Thap3 Eif1ax Cfap53 Arsa
Mir146b Vash1 Ube2f Mmp19 Serpinc1 Higd1a Nepn Cldn9 Mrps2 Rexo2 Dipk2a Bex3 Adam10 A430090L17Rik Matn1 Tor1aip1 Cd55b Pdcd2 Dync2i1 Med7 Fam110c Exosc10 Zswim7 Scyl2 Sh2d7
Ggh Oga 1810019D21Rik Gm12359 Nek4 Ak1 Pdcd7 Ssr3 Dcun1d4 Chd1 S100a1 Sncg Gp1ba Myl9 Epm2aip1 Rbm25 Tax1bp3 Ppard Mir574 Kif1c Fdft1 Slf2 Dmxl2 Amd1 Mrpl58
S100a4 Pgs1 Foxa3 Mapre3 Herc1 Zfp593os Mirlet7i Usp14 Plat Mir3086 Rnf10 Antkmt Mtag2 Ulk4 4930581F22Rik Osbpl2 Canx Inpp5e Slc25a33 Cyb561d1 Col28a1 Scimp Dbndd2 1700020A23Rik Rpl36a
Ccdc92 Tmem39b Vangl1 Pde12 Rpain Gpbp1l1 Mrpl18 Calhm2 Ermp1 Icam1 Gemin5 Bcs1l Ddc Cog3 Or4e2 Mef2b Ptpra Gm6225 Hbb-y Ndufab1 Chchd6 Mpg Ptpn22 Mturn Mocs1
Gm20199 Abcc2 Afmid Zfp617 Pcnx2 Pitrm1 Gmppb Ankmy1 Akap11 D330050G23Rik Syne3 Rcbtb2 Haao Neu3 Rasal1 4930405D11Rik Dennd10 Ntn3 Txndc17 Fam89a Ccdc112 Rslcan18 Gbp2 Dnajc24 Gusb
Fbxo22 Or8s2 Slc37a2 Atp1a1 Ltap1 Ptdss2 Pira4 AI413582 Tmem127 Fpr1 Ttll6 Tubb5 Msmb Mir468 Sirt2 Ly6g5b Zfp560 Tbc1d24 Gm16130 Mir1900 Evpl GM14548 Khsrp Nek9 Gm13271
Psg16 Spef1 Rnf145 Lrp6 Qsox1 Snord99 B130006D01Rik Prpf39 Anapc11 Trpc1 Rpl30 Smagp Prpf3 Mir5123 Acss2os Lmtk3 Slc25a22 Ppwd1 Skp2 Rnf208 Trak2 Cfap45 Ripply3 Tmem63b 9430069I07Rik
Kdelr2 Lst1 Ap5m1 MIR3096B Nktr Cd82 Trerf1 Gm12238 Kcnrg Abca7 Ipo11 Treml1 Ppp1r3e Nqo2 Ncapg Rnf227 Mir713 Nfkbid Gabbr1 Pgap6 Hebp1 Bnipl Tbc1d25 Plcd3 Uckl1
Nfkbib Gpr174 Trpv2 Rnf216 Inka2 Clec4a3 Arhgap25 Sertm2 Bltp3a Ranbp2 Garin2 Myef2 Crebrf Mir9-2hg Ebp Clcn4 Myct1 Aste1 Tuba3b Rb1 1700047G03Rik Oip5 Tspan5 Igsf9 Mrpl22
Icam2 Hbb-bh1 Cdc42se2 Rflnb Dbx2 4933436E23Rik RAB1 Sapcd2 Fem1al Jpx Lrrc63 F8a Scamp4 1700031M16Rik Gpr84 Tmem242 Dock8 Tpk1 4833418N02Rik Nr3c1 Rnf125 Spp1 Prmt9 Siah1b Ccdc71l
Upk2 BC030336 C030034I22Rik Zcchc2 Gtf2a2 Pecam1 Sumo2 Hint1 Mir1298 Itm2c Ap1g2 Zc3h13 Grap Mir3063 Nkpd1 Oscar Mea1 Gm14634 1700007F19Rik Ccndbp1 Zfp280d Ckap4 Usp4 F2 Mas1
Esrp2 Med4 Gm4262 Cept1 ABP1 Akap7 C3ar1 Ccdc63 Mrpl14 Vps53 Pak6 Gnpda2 St6galnac3 Tlcd4 Gltpd2 Slurp1 Armcx5 Catsperd Tmprss4 Rnf151 Gm10584 Rap1a Acsl1 Ube2m Taldo1
Ppp2r5a P2rx7 Rasip1 Lgals12 Btf3 Sh3gl1 Haus3 Alad Dapk2 Zfp944 Ammecr1 Slc38a10 Ung Wapl Psg19 Abhd14a Pold3 Polr2m Htatip2 Ints15 Mir1894 Ecm1 Pggt1b Vim Tbc1d22b
Man2c1 Lhfpl5 Alkbh8 Fbxo7 Endod1 Nek2 4732491K20Rik Tusc3 Apoe Napepld Gdpd3 Ero1b Dop1a Gm10785 Ciao2a Terb2 Pot1b Dsc2 Mir497 Prkcd Mrps30 Pkd1 Ripk1 Mpo Rab11fip1
Slc22a21 Tmem217 Mtif3 Bcl3 Sh3tc2 Sytl1 Ngly1 F630111L10Rik Trim10 Scarletltr Lrrc8e Ercc6 Mgat1 Tgm2 Camsap3 Slbp Pwwp3b Snrpb2 Ldlrad1 Zc3h7b Zkscan17 Mtmr2 Slc12a4 Lyset Twf1
Gm10432 Sfxn3 Dhx36 Cyp7b1 Ccdc87 Irf2bp1 Snord19 Brd4 5830428M24Rik Pstpip2 Pcnx1 Acbd6 Lhfpl1 Tex19.2 Tlcd3a Ccdc24 Tcp11l1 Egln3 Gpsm1 Eif5 H1f6 Dynlt2b Crtap Mus81 Nwd1
Gm3086 Hrc Gal3st2b Fcgr1 Eva1b Slc25a12 Vma12 Bpi Trmt13 Nsd2 Mir3083 Oxnad1 Slc22a4 Ephx2 Igf2r Reep4 R74862 Arl14epl Btbd10 8430429K09Rik Tgtp1 Mir205 Irgq Med17 Map3k4
Ncf1 Cltrn Nelfe Helz Plxdc1 Pgm1 H1f8 Phf20l1 Arid3c Hbb-b1 Unc5cl Ier5 Slc5a1 Sod2 Prepl Cldn15 Anxa4 Evi2b H4c6 Flvcr1 Aspa Glrx Lrpprc Adar Hmgn1
H2-DMb2 Kank2 Cxcr3 Nap1l1 Tmcc3 Afg2a Paip1 Il17ra Or8b3b Gm7854 Stx7 Gm13272 Tmem37 Gm527 Tbc1d2b Drosha Prokr1 Slc46a1 Synrg As3mt Rbp2 Ptpru Sack1h Hyou1 Rimbp3
Smpdl3b Nfxl1 Abhd12b Pop1 Brdt Zfp592 Klhdc3 Ryr1 Phf10 Fam110a Fam222a Zfp865 B3gnt9 Fam114a1 Sorbs3 Hba-a1 Mettl4 Topbp1 Ppp1r3f Zfp846 Rcc1l Ppm1j Apoa1 Ushbp1 Vps39
Slfn9 1700017G19Rik Bub1b Myl12a Ankrd28 Mycbp Cdca4 Tex19.1 Myadm D130017N08Rik Ube2q2 Mrps21 Naa30 SIGLEC5 Slc23a3 Mcpt2 Eci1 Fitm1 Crxos Kcnmb1 A630095N17Rik D830013O20Rik Cd300lg Pnpo Clca4c-ps
Nprl3 Or10j3b Gm16938 Ppib Hexim2 A930019D19Rik Hnrnpll Gm3716 Prrg2 Ddr1 Psme3 Ifnz Snx27 Rcn2 Tnip3 Mrps22 Anxa6 Lrrc25 B230219D22Rik Smc5 Plekho1 Rnf183 Ring1 Pkig 4930539J05Rik
Zbtb8a Mtcp1 Gm19522 Tspo2 Fbxl12 Clpp Niban1 Tnrc6c Klhl11 Dmtf1 Snhg26 Sapcd1 Gp5 2200002J24Rik Dnali1 Slc7a4 Kif4 Pipox Izumo1 Tgm1 Ampd3 Extl1 Mx2 Cpt2 Fosl1
Plscr1 Klc3 Acot3 Kcnh6 Fndc8 Cnksr1 Mm2pr Gm3336 Gm4371 Abcg4 Gja6 Dkkl1 Cnpy2 Acot2 Gpr179 Zpbp Pigh Eif4h Ddx25 Parp3 Ptp4a2 Ago2 Kctd11 Zbtb18 Rars1
Esco1 Itga2b D5Ertd605e Galr3 Socs4 Spmap1 Rgs9 Psmg2 Rgs1 Impdh1 Slc45a3 Rab28 Elob Trim13 Nsun6 Btnl10 Mir1931 Armc5 Sipa1 Sipa1l3 Ppp1r36dn Dnah6 Disp2 Sbno2 Polg2
Ntng2 Rprd1b Kdm4d Plod1 P2rx6 Alyref Tas1r1 Psen1 Gbp3 Slc7a1 Uspl1 Xylt2 Slc26a7 Sap30bp Cd5 Snora62 Ccdc66 Abcb4 Aplp1 Ncor1 Mirlet7f-2 Abca17 Hspbp1 Osbp2 Lsp1
Synj2 Paip2 Mad2l1bp Slc25a21 Golt1b Tmem135 Syngr1 Apobr Cpa3 Map4k3 Tec Sycp3 Ndufv2 Fbxo33 1600023N17Rik Kpna7 Prr19 Lrr1 Slc30a6 Tnfsf13 Sarm1 Xkr9 4930578M01Rik Fbxw11 Plgrkt
Slc35f6 Gga2 Cst6 Dnajc28 Zfp445 Lmnb2 Mettl26 Slc36a1os Nudt3 Lmna Hace1 Sdcbp2 Med20 Rdh12 Bbs9 Spred2 Slc38a7 Spa17 Alkbh1 Smim14 Zfp68 Slc30a10 Irak2 Mark2 Gpatch4
Pik3cb Jak1 Supt3 Ttc23 Mir3103 Plek Slc39a14 Gstm4 Fignl1 Chp1 Inhca Unk Tbrg1 Fcrl2 Flywch2 Ppip5k2 4930599N23Rik Mafa Ssbp2 Hnrnpm Rassf1 5530601H04Rik Mir681 Stx4a Reps1
Dennd6a Lmtk2 Fancl Klhl42 Gla Spaca6 Cd59a Bbs2 Slc4a11 Bhlha15 Noxo1 Cyfip2 Anln Fam3b Rec8 Ddit4 Ect2l Xylb Uhmk1 Shld2 Lix1 Amd2 A930018P22Rik Tapt1 Rasgrp2
Apobec2 Grm4 Batf Plcl2 Ska3 Tmppe Npr2 Asprv1 A930016O22Rik Rnf187 Gm20268 Arsg Ltb4r1 Hyal1 Sucnr1 Sack1g Btg2 Tmem209 Serpinb9b Tmem123 E130112N10Rik Nrp Spag5 Alpk3 Iqgap1
4930447K03Rik Pla2g4c Zfp266 Neurl3 Pus10 Myrfl Adgrg5 Mir1955 Puf60 Cenpu Hmg20a Sin3a Gpr155 Selenbp2 Snord95 Sdc3 Ctsb Spata33 2010016I18Rik Rufy2 Pkn3 Il12rb2 Gstt2 Dcdc2b Cnot7
Spag1 Fxyd4 Creb3l4 Pdgfrb Smc2os Trim14 Ndufb10 Setd3 Abl2 1700034J05Rik Cgn Septin1 Gm3219 Gpatch8 Selplg Olah Kat7 Btnl9 Tead2 Cpne7 Oas3 6030458C11Rik Cd276 Mef2d Faf1
Cpsf7 Vcf2 Nin B4galt3 Actn3 2310040G24Rik Cipc Prr13 B2m Celf6 Zswim1 Aldh1b1 Pias2 Rassf6 Ugt1a7c Mrgbp Notch4 Extl3 2900041M22Rik Grhl1 Rras Rab23 Slc25a23 Uap1 Cela1
Clic5 Dap3 Ccdc83 Ndc1 Zc2hc1c Atp11b Cd274 Bcl2l15 C1ra Kif3a Glmn Dcaf4 Ghdc Acot1 Nlrp6 Usp21 Pfdn1 Creg1 Gdi2 Zfand2a Exd1 Mir1956 Copg2 Dennd1c Ganab
Ccne2 Chaf1a C1qtnf2 St6galnac5 Gxylt1 Casp7 Snord7 Swap70 Atp4a Rinl Ccdc51 Rpl11 Spryd7 Tbcel Ap3m2 Coa5 Ntf5 Snord37 Fam13b Mir17hg Pth Gm16853 Snord88c Smap1 Nup58
Tapbp Cldn6 Lpar5 Dnajb14 Zfp395 Brf1 Arhgef33 Ell2 Cdca2 Mmut Bmpr2 Tssk6 Epb42 Dtymk Rcor1 Ifit1bl1 6430562O15Rik Rrm2b Slc25a46 Synj1 Edc3 Celf5 Sesn3 Cox11 Fbxo16
Tektip1 Zbtb46 Acat1 Tmod3 St3gal6 Safb Nab1 Letm2 Meig1 Ctnna1 Sacm1l Txlng Papolg Enpp5 Pomt2 Slc35c1 Trappc13 Ccl24 Tubb1 Mir20a Polb Gfy Gm2a Ccnb1 2310061I04Rik
Tmem177 St13 A930009A15Rik Actr2 Gnb3 Ppp1r14d Gpr171 Elf3 Ppp4r3b Dhtkd1 Commd8 G530011O06Rik 9030404E10Rik Tmem14a Gars1 Cbx1 Cct3 Fasn Mapt Mcm2 Slc25a37 Acer1 Nmrk2 Rmdn1 Pacsin3
Gsta3 Ndufa8 Aff4 Cuta Utp23 Ddn Nfkb1 Bdp1 Kif7 Septin2 Vcl Cldn3 Mir3075 Exoc3l Nmt2 Mir700 Lnpep Lgals6 Slc26a10 Psd Ssb Mir706 Eci3 Cryba4 Dnase1l1
H2ac11 Slc12a7 Snord88a Stmn1 Swt1 Pot1a Tm2d3 Capn2 Rnf24 Sdhaf4 Xdh Anapc15 Nipa1 Ly6g6f Mllt10 Kcnh4 2310068J16Rik Ddx50 Arhgap9 Derl1 Myo18a Arhgap39 Gale Qki Mir196a-2
Cdk5rap3 Ctxn1 Ptger4 1700052I22Rik Ceacam2 Snora41 Cd81 Dnah11 Gprasp1 Ube4a Smg6 Xpo5 Mid1ip1 Atat1 Prdm10 Il33 Pcsk4 Vps26b Dusp14 Lyrm1 Il13 Cyfip1 Lpin3 Spg21 H3c4
Trim35 Mtfmt Rhof Eps8l1 Arnt Sdhaf2 Klhl33 Mtmr1 Carm1 Cp Tarm1 Gm14164 Snord73a Letm1 Abhd11os Ndrg2 Iba57 Glt8d1 Ppp1r8 Smchd1 Fam187a Mob3c Tubg1 Lhpp Tbc1d10c
Osbpl9 Ift56 Egfl8 Pim1 Ctnna3 Mir219a-1 Gsap Smco2 Fhod3 Trim44 C920009B18Rik Wdhd1 Churc1 Lars1 Ywhaz BC051142 A430033K04Rik 1700048O20Rik Rtel1 Akr1b7 Depdc5 Nipal1 Cnot4 Nanos2 Ccr3
Gm20337 Gnb1 Calm2 Bloc1s2 Cela3b Adgre1 Csf2rb2 Oard1 Mst1 Aurkb Gnl2 Tasl Gng12 Fads3 Cxcr2 H2ac21 Zfp760 Cnih2 Papss1 A4gnt TAZ Mir3077 Stag2 Gnl3 Zfp758
Dcun1d5 Pecr Tacc2 Sgo1 Ldhc Serpini1 Mef2c Mcoln2 Ifitm3 Gm16576 Gzf1 P4ha1 Slamf6 Hcn2 Adnp2 Wdr36 Slc44a4 Art4 B230217C12Rik Trpm2 Zfp160 Marchf2 Parp12 Kif15 Nhlrc4
Tcp1 Ypel4 Irgm2 Il6 1700007J10Rik Cebpz Spink4 Myzap Mat2b Pik3cg Acod1 Mir301 S100a6 Ctps2 Usp42 Slc25a36 Pald1 Tmem131l Ttc7 Epb41l2 Prickle3 Man2a1 Rasl12 Ube3d Lamb2
Zfp182 Ddrgk1 Pde6h Mir425 Ppil1 Map7 Gip Myl12b Il23a Rab19 Cfap70 Tmem230 Fam76b Atp8b4 Kcnn3 Hbb-b2 Tatdn2 Zranb2 Exoc1 Abcf1 Cln3 Rcan3 Mir5135 Spc24 Ehd3
Snord4a Syt11 Cd302 Cep76 Morf4l2 Cyp4f17 Mrpl28 Ppp1r35 D16Ertd472e Ccnt1 Ywhab Cbs Tdg Psma6 Foxn2 Slc2a9 Zbtb4 Gp9 Was Ifngr2 Trim16 Polr3f Ulk3 Espnl Grm8
Dcun1d3 5730403I07Rik Cd84 Spast Lmf2 Il4 Ccr5 Mir21a Bicd1 Muc13 Rgcc Pltp Lonp1 1810055G02Rik Scnm1 Fbxo24 Setdb2 Rit1 Tex21 H2bc22 Fgf21 Hspa4l Gm19619 A3galt2 Vopp1
Katnal1 H2-Ob Ccl9 Znrf3 Mtmr3 Ap1ar Stx2 Srarp Tspoap1 G630025P09Rik Ccdc32 Cdh12 Rab3d Cat Rps6ka2 9530082P21Rik Frrs1 Gask1b Lgr6 Siae 1700028J19Rik Prcd Fam220a Akap9 Rmp24
Man2b2 A630076J17Rik Psmd12 Mia2 Sos1 Tlk2 Ptpn12 Col18a1 Gem Rpl3l
